# NAD-dependent protein lysine deacetylase activity

Organism: Caenorhabditis elegans
Source: Gene Ontology annotations
Aspect: molecular function
Evidence codes: IEA electronic annotation; ISS sequence or structural similarity

Catalysis of the reaction: N(6)-acetyl-L-lysyl-[protein] + NAD+ + H2O = L-lysyl-[protein] + 2''-O-acetyl-ADP-D-ribose + nicotinamide. This reaction transfers an acetyl group from a protein to NAD, producing nicotinamide.

Genes annotated directly (4):
- sir-2.1 (NAD-dependent protein deacetylase sir-2.1): enables, IEA
- sir-2.2 (NAD-dependent protein deacylase sir-2.2): enables, IEA
- sir-2.3 (NAD-dependent protein deacylase sir-2.3): enables, IEA
- sir-2.4 (NAD-dependent protein deacetylase sir-2.4): enables, IEA; ISS PMID:24013546

Identifier: GO:0034979
Synonyms: NAD(+)-dependent protein deacetylase
Parent terms: is a NAD-dependent protein lysine deacylase activity
Child terms with annotated genes: histone deacetylase activity, NAD-dependent (2)
